Organism: Homo sapiens
Source: Enrichr library DisGeNET
Set type: genes associated with a disease
Resource: https://www.disgenet.org

Genes (296):
ABCC4, ACTA2, ACVRL1, ADCYAP1, ADCYAP1R1, AGTR1, AKT1, ALDH7A1, ALMS1, ALOX5, ANGPT1, ANGPT2, APLNR, AQP1, AR, ARHGAP31, ATF4, ATF6, ATP13A3, ATP5F1A, BANF1, BCL2, BDKRB1, BDKRB2, BGN,
BMP2, BMP4, BMPR1A, BMPR1B, BMPR2, BRD4, C20orf181, CA9, CACNA1D, CAPN1, CAPN2, CAV1, CBLN2, CCL2, CCL5, CCN1, CCR1, CCR5, CCR7, CD40LG, CD47, CFH, CHST3, CLIC4, COL11A2,
COL18A1, COL1A1, COL1A2, COPD, COX5A, CRMP1, CRP, CX3CR1, CXCL12, CXCL8, CXCR4, CYP1B1, CYP2C9, DAPK2, DENR, DNAJB1, DNM1L, DUSP2, DYM, DYNLT1, EBI3, EDN1, EDNRA, EDNRB, EFNA1,
EGF, EGR1, EIF2AK4, EIF3K, ELK1, ENG, EPHB2, ESR1, EZH2, F2RL3, F5, FBN1, FBXO32, FGF2, FGFR1, FHL1, FIG4, FLNA, FLT4, FOXF1, G6PC3, GATA6, GBA1, GDF15, GDF2,
GJA1, GLB1, GPI, GZMB, H2AX, HAS2, HBG2, HDAC1, HDAC4, HDAC5, HEXIM1, HIF1A, HLA-B, HLA-DRB1, HMGA1, HMGB1, HMGN1, HMOX1, HOXA5, HPLH1, HTR1B, HTR2B, IDUA, IFNA1, IFNA13,
IFNAR1, IFNG, IL10, IL12B, IL13, IL17C, IL18R1, IL1B, IL21, IL22, IL23A, IL6, INHBE, ITSN1, JAK2, KCNA3, KCNA5, KCNH4, KCNH8, KCNK3, KLF4, KLF6, KNG1, KRAS, LEP,
LGALS3, LIFR, LIMK1, LIPA, LIPT1, MALAT1, MAPK1, MAPK3, MCAT, MCPH1, METAP2, MFN2, MGP, MIF, MIR126, MIR143, MIR145, MIR150, MIR193A, MIR204, MIR206, MIR21, MIR210, MIR22, MIR223,
MIR23A, MIR27B, MIR30C1, MIR30C2, MIR34A, MIR424, MIR451A, MIR503, MIR96, MLX, MMP9, MMRN1, MRC1, MSC, MSH2, NAAA, NCR1, NFATC2, NFIX, NFU1, NOS2, NOS3, NOTCH1, NOTCH3, NOX1,
NOX4, NR4A3, NT5C2, PAH, PAM16, PARP1, PDE5A, PDGFA, PDGFRA, PDSS1, PECAM1, PEDS1, PEDS1-UBE2V1, PF4, PGPEP1, PIM1, PLG, PLN, POU5F1, PPARG, PPARGC1A, PROM1, PSMG1, PTBP1, PTGIR,
PTGIS, PTK2B, PTPA, PTPN11, RACK1, RBM45, RING1, ROCK2, RPSA, RREB1, RYR1, S100A4, SARS2, SESN2, SETD2, SFTPA2, SFTPB, SFTPC, SIRT3, SLC16A1, SLC37A4, SLC6A4, SLPI, SMAD1, SMAD2,
SMAD3, SMAD4, SMAD9, SMUG1, SOD1, SOD2, SOX17, SPECC1L, SPHK1, SPRED1, SRC, STAT3, TBX4, TCIRG1, TEK, TERT, TGFB1, TGFBR2, TGFBR3, THBS1, TIMP1, TLR2, TM7SF2, TMEM70, TMOD3,
TNC, TNF, TOPBP1, TP53, TP53BP1, TPH1, TPT1, TRPC6, UBE2V1, UTRN, VAC14, VEGFA, VIP, VPS51, WNT5A, XBP1, ZNF253, ZNF436, ZNF569, ZNF629, ZNF763

Gene list: Idiopathic pulmonary arterial hypertension
